neuropeptide binding
Homo sapiens, Harmonizome dataset GO Molecular Function Annotations 2023

Interacting selectively and non-covalently and stoichiometrically with neuropeptides, peptides with direct synaptic effects (peptide neurotransmitters) or indirect modulatory effects on the nervous system (peptide neuromodulators). (Gene Ontology, GO_0042923)

Link: http://amigo.geneontology.org/amigo/term/GO:0042923
Set type: molecular function
Association: gene-molecular function associations from curated gene annotations
Measurement: association by literature curation

Genes (29):
CMKLR2 GPR149 GPR171 GPR37 MC3R MC4R MCHR1 MRGPRX2 NMUR1 NMUR2 NPBWR1 NPBWR2 NPY1R NPY4R NPY4R2 NPY5R NPY6RP OPRD1 OPRK1 OPRL1 OPRM1 PRLHR PTGDR2 SORL1 SSTR1
SSTR2 SSTR3 SSTR4 SSTR5
